GO term: 2-oxoadipate dehydrogenase activity
Species: Caenorhabditis elegans
Database: Gene Ontology annotations
Description: Catalysis of the reaction: 2-oxoadipate + H+ + N(6)-[(R)-lipoyl]-L-lysyl-[dihydrolipoyllysine-residue succinyltransferase] = CO2 + N(6)-[(R)-S(8)-glutaryldihydrolipoyl]-L-lysyl-[dihydrolipoyllysine-residue succinyltransferase].
Identifier: GO:0160166
Parent terms: is a oxidoreductase activity, acting on the aldehyde or oxo group of donors, disulfide as acceptor
Aspect: molecular function
Evidence codes: IEA electronic annotation; ISS sequence or structural similarity

Genes annotated directly (1):
- ogdh-2 (Transketolase-like pyrimidine-binding domain-containing protein;putative 2-oxoadipate dehydrogenase complex component E1 homolog): enables, ISS; IEA
